# RP11-1094M14.11

Organism: Homo sapiens
Source: miEAA, NPInter mature

microRNAs (6):
- hsa-miR-369-3p
- hsa-miR-144-3p
- hsa-miR-3129-5p
- hsa-miR-655-3p
- hsa-miR-374c-5p
- hsa-miR-582-3p
